# COACH Syndrome 3

Organism: Rattus norvegicus
Source: Rat Genome Database disease ontology annotations
Evidence codes: ISO sequence orthology

Genes annotated directly (1):
- Rpgrip1l (Rpgrip1-like): ISO from OMIM; ISO from ClinVar PMID:16199547

Identifier: DOID:9007694
Synonyms: COACH3
Parent terms: is a COACH syndrome
